Organism: Mus musculus
Source: miEAA, miRBase Seed family mature

microRNAs (1):
mmu-miR-1964-5p

microRNA set: GCUGGAG
